# LPPG:FO 2-phospho-L-lactate transferase activity

Organism: Candidozyma auris
Source: Gene Ontology annotations
Aspect: molecular function
Evidence codes: IEA electronic annotation

Catalysis of the reaction: 7,8-didemethyl-8-hydroxy-5-deazariboflavin + lactyl-2-diphospho-5'-guanosine = coenzyme F420-0 + GMP.

Genes annotated directly (1):
- B9J08_005457: enables, IEA

Identifier: GO:0043743
Parent terms: is a phosphotransferase activity, alcohol group as acceptor
